FOXL1 (forkhead box L1)
Homo sapiens, ChEA3 tissue library, lymphatic

Content: genes co-expressed with the factor in samples of this tissue

Co-expressed genes (300):
TRNP1, ITGA5, VGF, AOX1, TWIST1, CDKN2A, ALX1, PCDHGA12, IRX5, ECM1, WNT5A, RTN4RL1, NPTX2, TIMP1, SHC1, COL25A1, SLC20A1, CTSB, FN1, PCDHGC5, CLEC11A, YAP1P1, LGALS3BP, LOXL2, PKD1,
BTG4, BMP1, IGFN1, NIBAN2, ZNF560, PLOD2, PHLDA2, KIAA1755, DLX1, MT2A, IFI6, FZD2, AC004870.5, CDKN2B, COL5A2, ELOVL3, RGMB, FKBP10, PFN2, SRPX2, TENT5D, GPC1, F3, TFAP2A, HOXC8,
CPA4, UCN2, COL1A2, TUBB3, EVA1B, SLC45A2, ITGA3, GBX1, CHPF, CTD-3162L10.5, GCK, TMEM179, SNAP25, MEIS3P2, AC234582.2, TUSC3, SATB2, FBN2, PTGES, SYDE1, DLX2, AC009133.22, IFIT1, GPR39, EXTL2,
MEIS3P1, QPCT, NEFH, IL36R, GGTLC4P, TAF7L, ARSI, SMIM45, ARMCX2, CTB-60B18.22, RP11-359E7.3, GLB1L, FOXD1, NXF3, TEX15, PLIN3, FBLL1, TMEM59L, ARL9, LTBP1, FOXE3, NRCAM, CTB-60B18.10, LY6E, EVC,
SLC6A15, GPR62, GPRIN1, POPDC3, RP5-1121H13.1, RP11-501C14.7, PCOLCE, ANKRD36P1, MINPP1, DCBLD2, COLGALT1, MRC2, MARVELD1, SERPINE1, CAPN2, MAGED1, LAMB1, ITGB5, NRSN2, GPX8, STRA6, CYTL1, OMP, IGFBP2, BIN1,
CGB8, CNP, TLR3, CH17-472G23.1, HRH1, RP11-566K11.2, PLEKHA4, GALNT5, LAMA1, FAM162B, FOXL2, NR2F1, MTND6P3, AC009237.17, AC009238.7, UBTD1, WLS, ANKH, RP11-22C8.1, SERPINH1, PLD3, RIN1, HMGA2, CERCAM, AC009299.5,
CBARP, GPSM1, CGB7, SPX, PPP1R12BP1, CKAP4, SLC9A1, KRT8P47, CGB1, NBPF4, ISG15, SLC16A8, CMPK2, RP11-270L13.1, NLGN2, CAVIN3, CCN2, RP11-80H5.5, FGFR1, UCHL1, MESP2, RIGI, FKBP14, SPESP1, MTCL3,
TIMP2, SPON2, MMP14, RP11-478C6.5, TPBG, CTB-60B18.6, CDC42BPB, DIRAS3, COL7A1, HOXC5, TNFRSF10B, OAS2, BSG, CUL7, IFNE, POGLUT3, CHSY3, SPATS2L, SEMA3C, RP11-67P15.1, RTN4, GBA1, KIF7, BRME1, RP11-529A4.4,
IKBIP, P3H3, ZFR2, MX1, GLIS1, FGF5, STX1A, KLF17, NCSTN, KRTAP2-3, SMIM21, RP11-1085N6.1, BCL2L13, RPSAP27, FZD1, SLC10A4, COL1A1, ZNF703, ZNF541, AGPAT1, PTX4, ZSWIM2, A4GNT, FBLIM1, ASPH,
LAMC1, GPR156, GSTT2B, WNT5B, LIMA1, TEAD1, LINC02693, ANXA2P1, THY1, LMNA, EMILIN1, BTC, RP11-989E6.13, RAB38, MEIS3, PDLIM4, GBX2, ARF4, ASAP2, IGF2BP1, HELZ2, CLMP, BCL2L2-PABPN1, QSOX1, GAPDHP67,
FIBCD1, NETO2, SOX12, IGFBP4, PEG10, KIRREL1, TNFRSF12A, LHB, GGT5, IFIT3, LLGL1, RHOBTB3, SPRY4, PCDHGC3, OAS3, CLIC4, RP11-529A4.7, CTD-2278I10.6, KRT8P14, NR2F6, NAB2, GDF5, PPIAP9, IER5L, DBN1,
OAS1, FOXC2, C1GALT1C1L, C1orf122, EPS8, HSPA8P6, IFIT2, PRRX2, RP11-495P10.9, COPS8, EN2, PLOD1, MAST2, DNALI1, CD63, NHLRC1, PCDHGA3, MATN3, CHPF2, NACC1, RP11-79P5.3, MAGED2, PLAUR, MDK, GANAB
